Organism: Homo sapiens
Source: Harmonizome dataset Pathway Commons Protein-Protein Interactions
Set type: interacting protein
Association: protein-protein associations from low-throughput or high-throughput protein-protein interaction data
Measurement: association by data aggregation

Genes (33):
- AIP (AHR interacting HSP90 co-chaperone)
- BAG3 (BAG cochaperone 3)
- BTBD8 (BTB domain containing 8)
- COPS5 (COP9 signalosome subunit 5)
- COPS6 (COP9 signalosome subunit 6)
- DNAJB1 (DnaJ heat shock protein family (Hsp40) member B1)
- DNAJB4 (DnaJ heat shock protein family (Hsp40) member B4)
- DNM2 (dynamin 2)
- ECHDC1 (ethylmalonyl-CoA decarboxylase 1)
- EIF3I (eukaryotic translation initiation factor 3 subunit I)
- FAF2 (Fas associated factor family member 2)
- FLNC (filamin C)
- GCN1 (GCN1 activator of EIF2AK4)
- HSPBP1 (HSPA (Hsp70) binding protein 1)
- MAGED1 (MAGE family member D1)
- NDUFA10 (NADH:ubiquinone oxidoreductase subunit A10)
- NRF1 (nuclear respiratory factor 1)
- NUDC (nuclear distribution C, dynein complex regulator)
- PFKP (phosphofructokinase, platelet)
- POT1 (protection of telomeres 1)
- PPP5C (protein phosphatase 5 catalytic subunit)
- RB1CC1 (RB1 inducible coiled-coil 1)
- SDF4 (stromal cell derived factor 4)
- STIP1 (stress induced phosphoprotein 1)
- STRN4 (striatin 4)
- TCAF1 (TRPM8 channel associated factor 1)
- TERF2IP (TERF2 interacting protein)
- TIMM13 (translocase of inner mitochondrial membrane 13)
- TXLNA (taxilin alpha)
- UBC (ubiquitin C)
- ULK2 (unc-51 like autophagy activating kinase 2)
- VTN (vitronectin)
- ZFAND6 (zinc finger AN1-type containing 6)

Gene set: WIPI2
WD repeat domain, phosphoinositide interacting 2. WD40 repeat proteins are key components of many essential biologic functions. They regulate the assembly of multiprotein complexes by presenting a beta-propeller platform for simultaneous and reversible protein-protein interactions. Members of the WIPI subfamily of WD40 repeat proteins, such as WIPI2, have a 7-bladed propeller structure and contain a conserved motif for interaction with phospholipids (Proikas-Cezanne et al., 2004 [PubMed 15602573]).[supplied by OMIM, Mar 2008] (NCBI Entrez Gene Database, 26100)
Link: http://www.ncbi.nlm.nih.gov/gene/26100
